GO term: C21-steroid hormone biosynthetic process
Species: Canis lupus familiaris
Database: Gene Ontology annotations
Description: The chemical reactions and pathways resulting in the formation of C21-steroid hormones, steroid compounds containing 21 carbons which function as hormones.
Identifier: GO:0006700
Synonyms: C21-steroid hormone anabolism; C21-steroid hormone biosynthesis; C21-steroid hormone formation; C21-steroid hormone synthesis
Parent terms: is a C21-steroid hormone metabolic process; is a hormone biosynthetic process; is a steroid hormone biosynthetic process
Child terms with annotated genes: aldosterone biosynthetic process (1)
Aspect: biological process
Evidence codes: IBA biological aspect of ancestor; IEA electronic annotation

Genes annotated directly (2):
- CYP11A1 (cytochrome P450 family 11 subfamily A member 1): involved in, IBA; IEA
- CYP27C1 (cytochrome P450 family 27 subfamily C member 1): involved in, IBA; IEA

Genes annotated directly: involved in, IEA (5):
CYP11B1 CYP27B1 TSPO CYP24A1 CYP27A1
